Organism: Homo sapiens
Source: Enrichr library Rummagene transcription factors
Set type: gene sets mined from supplementary tables of open-access papers
Resource: https://rummagene.com/

Genes (798):
HDAC3, SOX18, LTB4R, KLF1, CD200, GUCY2D, NFATC1, SSB, SMARCB1, GH2, ATP6V0A2, NFE2, CYB5R4, IL6ST, STK40, IL10RB, CXCL3, CTNNB1, PLAUR, RUNX1T1, RARA, HOXA1, CASP8, OSMR, TLR5,
TRAF6, IL23A, GAB1, IFNA4, ADAMTS12, HNF4A, STAT4, IL4, A2M, IFNG, PELP1, PPP3R1, IFNA17, CD28, SLC20A2, CSF3R, TRPC4AP, MAS1, IL33, IRAK2, PHLPP1, EDN1, KEAP1, MAP3K14, NR3C2,
FCGR1BP, MSI2, IARS1, TNFRSF4, CYBB, RORC, ITGB1, CEBPD, DDIT3, KDM1A, TNFRSF1B, ASXL2, SLC25A13, CR2, FOXP3, CNR2, CTSL, CFTR, IRAK4, MTDH, DOCK8, CLEC6A, TNFAIP3, GNA14, ZEB2,
FANCC, KLK6, MAML1, PYHIN1, PRF1, SHARPIN, CXCL10, HRAS, KCNK2, PPARA, GATA3, IDH2, NOS2, FZD9, MAFG, CRH, SREBF1, APP, PRL, CTSB, CCL11, KCNK9, H3C14, TP73, CCR2,
MTPN, NOTCH3, MST1, CD40LG, BCL6, ZSCAN10, EGR1, TRAF3, STAT5A, INSIG1, IL3, IGF2BP3, ADM2, PTGS2, XDH, IL21, AGO2, SCARB1, CXCL16, LNX2, VIP, CSF2, MAPK7, BCL2L1, USP4,
IL1A, RETNLB, NFKBID, SASH1, SPIB, CCN1, DBP, AGT, NLRX1, IFI30, TCF7, EIF4EBP2, TFEC, MAPK1, SHC1, IGF2R, SOCS6, BID, CYP26B1, CD5, GPAM, MAFB, HNRNPA2B1, SULT2B1, TFRC,
TSC22D1, IL17A, IL15, SYVN1, MIA, FOXO4, IL12B, ETV5, POR, NFKB1, TAB1, PRTN3, IFNA10, POU2F1, APC, CCL8, IL23R, IFNLR1, STK4, CYP27B1, ZEB1, GALNT6, TREX1, TRA, WNT3A,
ATG5, IFNAR2, SFTPA1, SAA1, CD180, SNAI2, DNASE2, HSPB1, TLR4, TFAP2A, GSTZ1, IFNGR1, GNA15, FCER1G, PBX2, IFNK, ANXA1, CSF1, TCF3, CXCL2, CLCA2, CTSV, INAVA, BCL2L11, IFNA6,
AGPAT2, FOXC2, TRAC, IRF6, SMARCA4, FCGR1A, SPP1, HMGB1, TFCP2L1, PPRC1, ESR2, CLDN4, AKAP12, AHR, MRTFA, CXCL1, HSD11B1, STAT5B, STAT3, FGF10, ID3, OSM, PPP2CA, LYZ, ELF2,
EGR2, TBX21, STAT6, EBI3, LTBR, ZFPM1, IKZF2, CHRNA1, SUMO2, PLA2G10, PAK1, PSEN1, FGFR2, TG, BCL2, HMOX1, BRAF, UCP1, IL1RN, GNB1, CRP, RLIM, EPO, IL4R, LEF1,
GATA1, PON1, AIM2, TNFSF12-TNFSF13, CHRFAM7A, FASLG, LY86, ATG7, LCN2, HAVCR2, IFNA14, IFNA8, HEPH, NR1I2, CUX1, PTPN22, LBP, CSK, PTGS1, KRAS, ELANE, BACH2, FST, AP1M1, PAK4,
MMP7, IRF1, USP41P, PIGR, TAF4, RASSF1, CD14, AIMP1, RC3H1, YAP1, F7, RUNX1, TFEB, CHRNA7, MAFF, PRDM1, FLT3LG, H3C13, SYK, TRAF5, ALOX15, FLT3, NF2, ELF3, ZXDC,
HMGA1, TGM2, CD4, QRFP, IL10, GPD1, CYP2E1, CBFB, KLK5, NOG, SNCA, VEGFA, ITGA1, CTSG, IRF3, SRF, SATB1, MAFK, NKX2-3, IRF8, LIPG, NFKBIB, TSC22D3, FHL2, LGALS9,
SS18, TLR3, TNFSF9, CELA1, CSH2, HTATIP2, TLR7, NRAS, FOXO1, TYROBP, S100A8, RGCC, STAR, TFR2, NOD2, NFKBIA, WT1, PTGER2, CEBPA, ITGA3, TNFSF11, AGER, STAT1, CORT, IFNA21,
CIITA, GH1, NPM1, VAV3, NLRC4, CBX5, ZC3H12A, ITK, IL1B, MAP3K8, SMARCA2, FOXA2, TNK1, LDLR, PF4V1, CARD9, BCL3, FES, ERBB3, NLRP3, ABCB6, TFF3, IFNAR1, NQO1, PLK2,
NME3, CTSE, ALDH3A2, BCL11A, TRIM24, IFNL2, TNFRSF9, PDCD1, PTPN11, ERG, CXCR4, TRAF2, SCGB1A1, NCOR2, PLAU, KLF3, DBI, FZD8, KLF8, IGF1, OLR1, B3GNT2, CBX7, HDAC11, NLN,
LRP2, FOS, IL36R, RPTOR, PARP2, CCL3L1, CISH, TRIM38, RUNX3, IL2RG, SELP, ERRFI1, BMP4, GLI2, COL18A1, IL7, SPARC, KITLG, KLF15, RGS10, PROC, VCAN, MAP3K7, NR3C1, LATS2,
MEOX2, LIMA1, PTEN, THBD, POU2F2, PRLR, RBP3, UTS2R, MET, TBP, MSC, TWIST1, IL22, POU5F1B, IL10RA, STAT2, NFIL3, TNFRSF13B, TLR9, CAMP, PHLDA1, BAX, LRP1, CST3, H3C15,
CXCR3, PRKAG3, IL6R, RAG1, RELA, IL11, SP3, EGF, CCN5, BTK, KIT, CRTAM, IRF4, PBX1, ALCAM, SUMO3, CD36, S100A9, SMPX, SP1, SOCS3, ADM, RIPK2, TNFSF13B, CLU,
JAK2, MYB, IFNA2, ZFP36, LEP, IL36B, NDST2, SAMSN1, GPX1, NFATC2, HSPB6, ADORA3, GPR34, RIGI, TXN2, KLF4, CAV1, PRNP, BRD8, BCL11B, IKBKB, JAK1, MSR1, MYCN, AGO1,
CD2, ADORA2B, GAPDH, IKBKG, FRS2, IL18, ORMDL3, IFIH1, IL25, PAPPA, LGALS9B, PAF1, EIF4G2, FFAR3, NEDD4, CCR5, VCAM1, RXRB, CFB, SIX1, NKX2-1, RXRA, AMBP, IRF7, NPC1,
REL, ZBTB16, MRC1, EEF1A2, KHSRP, GRN, TET2, IL12A, ABCC1, TMSB4X, ANGPTL4, CGAS, SIM2, BSCL2, MZF1, IFNA1, CIP2A, PDK4, IDO1, RNF2, AIRE, KRT17, MEFV, IRF2, MAPK9,
P2RX7, PTAFR, SOX6, RFX5, CSH1, JUN, IRF5, SAA2, NCOR1, PRKCD, TGFBR2, ETS2, EIF2AK2, ACKR2, SIRT1, IL2RB, SOX2, HSPA5, SOX5, C3, SELPLG, NR1H3, CNOT7, VDR, WNT5A,
IRS1, ZBTB7B, ZNF106, GNB2, IL2, HNF1B, DYSF, LGALS3, SPI1, SOCS1, PF4, GABPA, F2RL1, EDNRA, WWTR1, IFNL3, CYP2J2, PLCG2, SSTR2, PARP9, RNASE2, PTPN6, PAX5, ID2, CCL3L3,
ABCB1, PTGER4, FA2H, HTR4, DPP4, CREBBP, MYD88, SFTPD, RNF216, AKT2, ZBP1, GAL, CLEC11A, IFNA16, IGF1R, ACOX1, CCL2, SFTPA2, DNMT1, PLA2G2D, PPARG, DICER1, IRAK1, PTPRC, FEM1A,
SSPN, LUM, TBK1, WAS, MTOR, HOXA9, TCF4, CCL13, NCOA6, SLC9A3, LIPE, IL1R1, TXNIP, GATA2, TGIF1, ATP2A2, RAF1, POU2AF1, FAS, SEMA4D, MRTFB, GPAT3, FCGR2A, KLF2, LRPAP1,
CCL5, TICAM1, USP18, ID1, CGA, IFNA7, OSCAR, NR1H4, PLG, RET, NCSTN, STING1, DGAT1, IL13, SH3KBP1, NR1H2, KL, SNAI1, BPIFA1, EZH2, MGAT3, ETS1, EPHB6, PROCR, SP110,
MBTD1, IFNA5, NRIP1, MBD1, PLK4, ATRX, APOA1, SMPD3, ERBB4, GALNT3, ABCA4, GPR42, FXYD5, IRF9, NCOA2, MAPKAPK2, MAVS, TNFSF10, NR5A2, NPC2, LIF, LEPR, ADCYAP1, TAF4B, HIF1A,
PIK3R2, G6PC3, IFNB1, CD40, APOE, IFNA13, CCL7, CSHL1, GFI1, MSTN, CEBPE, ANGPT2, CCL3, FGF19, SOD1, KMT2D, LYN, FOXO3, ADIPOQ, SGPL1, LECT2, CSF3, CCL18, CA4, SLC11A1,
TFAP4, INPP5D, TREM1, IL27RA, CHUK, ITIH1, IKBKE, RNASE3, PKNOX1, MST1L, LGALS9C, CLEC10A, IL6, IFNE, POU5F1, HMGA2, WIPF1, TIRAP, C5, MNDA, AGTR1, AKT1, TNFRSF1A, TNF, DUSP1,
IL27, CREB1, MAPK14, RORA, LPL, IFNL1, KLF6, RHO, RNASEH2B, NEDD9, SLU7, FOXA3, TP53, PRKCE, PDK2, SOAT1, TLR2, PARP1, S100A4, SOX4, THRA, GHRL, AXL, DGCR8, FLOT2,
TCL1A, CD44, HOXC8, CD70, KCNE3, PCYT2, IL5, NR1I3, TIMP4, PPARD, ARRB1, CEBPB, CACNA1A, TNFSF12, NEK7, TGFB1, MERTK, NOTCH1, SQSTM1, RUBCN, GJA1, PRKCA, BCL2A1

Gene set: PMC7481169-277 2020 4194 MOESM9 ESM.xlsx-RUNX1 R139G-RUNX1 R139 Mutant RUNX1
Study: PMC7481169
